# Etv6 (ets variant 6) (part 1 of 4)

Organism: Mus musculus
Source: TFLink, small- and large-scale evidence

Targets (11845):
1110004F10Rik, 1700001K19Rik, 1700001O22Rik, 1700010I14Rik, 1700018B08Rik, 1700019A02Rik, 1700020L13Rik, 1700020N01Rik, 1700028K03Rik, 1700029H14Rik, 1700056E22Rik, 1700064H15Rik, 1810010H24Rik, 1810024B03Rik, 1810049J17Rik, 1810062G17Rik, 2010109A12Rik, 2010315B03Rik, 2210016L21Rik, 2310009B15Rik, 2310022A10Rik, 2310033P09Rik, 2310057M21Rik, 2310061I04Rik, 2410002F23Rik,
2510039O18Rik, 2610021A01Rik, 2610042L04Rik, 2610318N02Rik, 2700049A03Rik, 2810021J22Rik, 2810408A11Rik, 3110001I22Rik, 3110070M22Rik, 3110082J24Rik, 3300002I08Rik, 4833439L19Rik, 4921508M14Rik, 4921513I03Rik, 4930404H24Rik, 4930447C04Rik, 4930503L19Rik, 4930518I15Rik, 4930519G04Rik, 4930519P11Rik, 4930522L14Rik, 4930523C07Rik, 4930524J08Rik, 4930550C14Rik, 4930558K02Rik,
4931422A03Rik, 4933406P04Rik, 4933424G06Rik, 4933427D14Rik, 4933428G20Rik, 4933430I17Rik, 5730522E02Rik, 6330409D20Rik, 6430548M08Rik, 6430550D23Rik, 9130008F23Rik, 9130213A22Rik, 9430015G10Rik, 9430097D07Rik, 9530068E07Rik, A130057D12Rik, A230052G05Rik, A330017A19Rik, A430033K04Rik, A730049H05Rik, A730061H03Rik, A830005F24Rik, A930002H24Rik, A930004D18Rik, A930009A15Rik,
A930033H14Rik, AA474408, Aaas, Aacs, Aadat, Aagab, Aak1, Aamdc, Aamp, Aar2, Aars1, Aars2, Aarsd1, Aasdh, Aasdhppt, Aatf, Aatk, Abca17, Abca2, Abca3, Abca5, Abca7, Abca8a, Abcb10, Abcb6,
Abcb7, Abcb8, Abcb9, Abcc1, Abcc10, Abcc3, Abcc4, Abcc5, Abcd1, Abcd3, Abcd4, Abce1, Abcf1, Abcf2, Abcf3, Abcg1, Abcg2, Abcg3, Abcg4, Abcg8, Abhd10, Abhd11, Abhd12, Abhd13, Abhd14a,
Abhd14b, Abhd15, Abhd16a, Abhd17a, Abhd17b, Abhd17c, Abhd18, Abhd2, Abhd3, Abhd4, Abhd5, Abhd6, Abhd8, Abi1, Abi2, Abi3, Abitram, Abl1, Abl2, Ablim1, Ablim2, Ablim3, Abr, Abracl, Abraxas1,
Abraxas2, Abt1, Abtb1, Abtb2, Acaa1a, Acaa2, Acaca, Acacb, Acad10, Acad11, Acad12, Acad8, Acad9, Acadl, Acadm, Acads, Acadsb, Acadvl, Acap1, Acap2, Acap3, Acat1, Acat2, Acat3, Acbd3,
Acbd4, Acbd5, Acbd6, Accs, Acd, Ace, Acer1, Acer2, Acer3, Ache, Acin1, Ackr4, Acly, Aco1, Aco2, Acot11, Acot12, Acot13, Acot4, Acot7, Acot8, Acot9, Acox1, Acox3, Acp1,
Acp2, Acp5, Acp6, Acsbg1, Acsf2, Acsf3, Acsl1, Acsl3, Acsl4, Acss1, Acss2, Actb, Actc1, Actg1, Actg2, Actl6a, Actn1, Actn3, Actn4, Actr10, Actr1a, Actr1b, Actr2, Actr3, Actr3b,
Actr5, Actr6, Actr8, Acvr1, Acvr1b, Acvr1c, Acvr2a, Acvrl1, Acy1, Acyp1, Ada, Adad1, Adad2, Adam10, Adam11, Adam12, Adam15, Adam17, Adam18, Adam19, Adam22, Adam3, Adam32, Adam33, Adam9,
Adamts1, Adamts10, Adamts15, Adamts16, Adamts3, Adamts4, Adamts5, Adamts6, Adamts7, Adamts9, Adamtsl1, Adamtsl2, Adamtsl4, Adamtsl5, Adar, Adarb1, Adat1, Adat3, Adck1, Adck2, Adck5, Adcy7, Adcy9, Adcyap1r1, Add1,
Add3, Adgra2, Adgra3, Adgrb2, Adgrb3, Adgre5, Adgrf1, Adgrf2, Adgrf3, Adgrg1, Adgrl1, Adgrl3, Adgrv1, Adh5, Adhfe1, Adi1, Adipor1, Adipor2, Adk, Adm2, Adnp, Adnp2, Ado, Adora2a, Adora2b,
Adpgk, Adprh, Adprhl1, Adprm, Adprs, Adra1d, Adrm1, Adsl, Adss1, Adss2, Aebp2, Aen, Afap1, Afap1l1, Afdn, Aff1, Aff2, Aff4, Afg1l, Afg2a, Afg3l1, Afg3l2, Afmid, Aftph, Agap1,
Agap2, Agap3, Agbl3, Agbl4, Agbl5, Agfg1, Agfg2, Aggf1, Agk, Agl, Agmat, Ago1, Ago2, Ago3, Agpat1, Agpat2, Agpat3, Agpat4, Agpat5, Agps, Agrn, Agrp, Agt, Agtpbp1, Agtrap,
Ahctf1, Ahcyl1, Ahcyl2, Ahdc1, Ahi1, Ahnak, Ahsa1, Ahsa2, Aida, Aif1, Aif1l, Aifm1, Aifm2, Aig1, Aim2, Aimp1, Aimp2, Aip, Airim, Ajuba, AK157302, Ak2, Ak3, Ak4, Ak6,
Ak8, Ak9, Akain1, Akap1, Akap10, Akap11, Akap13, Akap17b, Akap7, Akap8, Akap8l, Akap9, Akip1, Akirin1, Akirin2, Akna, Akr1a1, Akr1b1, Akr1b10, Akr1c13, Akr1c19, Akr1e1, Akr7a5, Akt1, Akt1s1,
Akt2, Akt3, Aktip, Alad, Alas1, Aldh16a1, Aldh18a1, Aldh1a2, Aldh1a3, Aldh2, Aldh3a1, Aldh3a2, Aldh3b1, Aldh4a1, Aldh6a1, Aldh7a1, Aldh8a1, Aldh9a1, Aldoa, Aldoc, Alg1, Alg10, Alg11, Alg12, Alg13,
Alg14, Alg2, Alg3, Alg5, Alg6, Alg8, Alg9, Alk, Alkal1, Alkal2, Alkbh1, Alkbh2, Alkbh3, Alkbh4, Alkbh5, Alkbh6, Alkbh7, Alkbh8, Alms1, Alox5, Alox5ap, Aloxe3, Alpk3, Alppl2, Als2,
Als2cl, Alyref, Alyref2, Amacr, Ambra1, Amd1, Amdhd1, Amdhd2, Amer3, Amfr, Amigo1, Amigo2, Amigo3, Ammecr1, Ammecr1l, Amn1, Amot, Amotl1, Amotl2, Ampd2, Ampd3, Amt, Amz1, Amz2, Anapc1,
Anapc10, Anapc11, Anapc13, Anapc15, Anapc16, Anapc2, Anapc4, Anapc5, Anapc7, Ang, Angel2, Angpt1, Ank, Ank1, Ank2, Ank3, Ankef1, Ankfy1, Ankhd1, Ankib1, Ankle1, Ankle2, Ankmy2, Ankra2, Ankrd10,
Ankrd12, Ankrd13a, Ankrd13b, Ankrd13c, Ankrd13d, Ankrd16, Ankrd17, Ankrd24, Ankrd26, Ankrd27, Ankrd28, Ankrd34b, Ankrd35, Ankrd37, Ankrd39, Ankrd40, Ankrd42, Ankrd44, Ankrd46, Ankrd50, Ankrd52, Ankrd54, Ankrd6, Ankrd60, Ankrd9,
Anks1, Anks1b, Anks3, Ankzf1, Anln, Ano10, Ano2, Ano5, Ano6, Ano7, Ano8, Anp32a, Anp32b, Anp32e, Antkmt, Antxr2, Anxa11, Anxa2, Anxa3, Anxa4, Anxa5, Anxa6, Aoc1, Aox1, Aox4,
Ap1ar, Ap1b1, Ap1g1, Ap1g2, Ap1m1, Ap1m2, Ap1s1, Ap1s2, Ap1s3, Ap2a1, Ap2a2, Ap2b1, Ap2m1, Ap2s1, Ap3b1, Ap3d1, Ap3m1, Ap3m2, Ap3s1, Ap3s2, Ap4b1, Ap4e1, Ap4m1, Ap4s1, Ap5b1,
Ap5m1, Ap5s1, Ap5z1, Apaf1, Apba1, Apba3, Apbb1, Apbb1ip, Apbb2, Apbb3, Apc, Apc2, Apeh, Apex1, Apex2, Aph1a, Aph1b, Aph1c, Api5, Apip, Aplf, Aplp2, Apmap, Apobec1, Apobec2,
Apobec3, Apobr, Apoc1, Apoc3, Apoh, Apol6, Apoo, Apool, Appbp2, Appl1, Appl2, Aprt, Aptx, Aqp1, Aqp11, Aqp3, Aqp5, Aqp9, Aqr, Araf, Arap1, Arb2a, Arc, Arcn1, Arel1,
Arf1, Arf2, Arf3, Arf4, Arf5, Arf6, Arfgap1, Arfgap2, Arfgap3, Arfgef1, Arfgef2, Arfgef3, Arfip1, Arfip2, Arfrp1, Arg2, Arglu1, Arhgap1, Arhgap10, Arhgap11a, Arhgap12, Arhgap17, Arhgap18, Arhgap19, Arhgap20,
Arhgap21, Arhgap22, Arhgap23, Arhgap24, Arhgap25, Arhgap27, Arhgap30, Arhgap31, Arhgap33, Arhgap35, Arhgap39, Arhgap4, Arhgap45, Arhgap6, Arhgap8, Arhgdia, Arhgdib, Arhgdig, Arhgef1, Arhgef10, Arhgef10l, Arhgef11, Arhgef12, Arhgef16, Arhgef17,
Arhgef18, Arhgef19, Arhgef2, Arhgef26, Arhgef28, Arhgef3, Arhgef37, Arhgef39, Arhgef4, Arhgef40, Arhgef5, Arhgef6, Arhgef7, Arhgef9, Arid1a, Arid1b, Arid2, Arid3a, Arid3b, Arid3c, Arid4a, Arid4b, Arid5a, Arih1, Arih2,
Ark2c, Ark2n, Arl1, Arl10, Arl14ep, Arl15, Arl16, Arl2, Arl2bp, Arl3, Arl4a, Arl4c, Arl4d, Arl5a, Arl5b, Arl6, Arl6ip1, Arl6ip4, Arl6ip6, Arl8a, Arl8b, Armc1, Armc10, Armc2, Armc6,
Armc7, Armc8, Armc9, Armcx1, Armcx4, Armcx5, Armcx6, Armh1, Armh3, Armh4, Arnt, Arpc1a, Arpc1b, Arpc2, Arpc3, Arpc4, Arpc5, Arpc5l, Arpp19, Arpp21, Arrb1, Arrb2, Arrdc1, Arrdc3, Arrdc5,
Arsa, Arsg, Arsk, Art3, Arv1, Arvcf, Asah1, Asap1, Asap2, Asap3, Asb1, Asb10, Asb13, Asb15, Asb2, Asb3, Asb6, Asb7, Asb8, Ascc1, Ascc2, Ascc3, Ascl2, Ascl4, Asf1a,
Asf1b, Ash1l, Ash2l, Asic1, Asic3, Asic4, Asl, Asns, Asnsd1, Aspa, Aspdh, Asph, Asphd1, Aspscr1, Asrgl1, Aste1, Astl, Asxl1, Asxl2, Asxl3, Atad1, Atad2, Atad2b, Atad3a, Atad5,
Atat1, Atcay, Ate1, Atf1, Atf2, Atf3, Atf4, Atf5, Atf6, Atf7, Atf7ip, Atg10, Atg101, Atg12, Atg13, Atg14, Atg16l1, Atg16l2, Atg2a, Atg2b, Atg3, Atg4a, Atg4b, Atg4c, Atg4d,
Atg5, Atg7, Atg9a, Atg9b, Atic, Atl1, Atl2, Atl3, Atm, Atmin, Atn1, Atosa, Atosb, Atox1, Atp10a, Atp10d, Atp11a, Atp11b, Atp11c, Atp12a, Atp13a1, Atp13a2, Atp13a3, Atp1a1, Atp1b1,
Atp1b3, Atp23, Atp2a2, Atp2a3, Atp2b1, Atp2b4, Atp2c1, Atp4a, Atp5f1a, Atp5f1b, Atp5f1c, Atp5f1d, Atp5f1e, Atp5if1, Atp5mc1, Atp5mc2, Atp5mc3, Atp5me, Atp5mf, Atp5mg, Atp5mj, Atp5mk, Atp5pb, Atp5pd, Atp5pf,
Atp5po, Atp6ap1, Atp6ap2, Atp6v0a1, Atp6v0a2, Atp6v0a4, Atp6v0b, Atp6v0c, Atp6v0d1, Atp6v0e, Atp6v0e2, Atp6v1a, Atp6v1b2, Atp6v1c1, Atp6v1c2, Atp6v1d, Atp6v1e1, Atp6v1f, Atp6v1g1, Atp6v1g2, Atp6v1h, Atp7a, Atp7b, Atp8a1, Atp8a2,
Atp8b2, Atp8b5, Atp9a, Atp9b, Atpaf1, Atpaf2, Atpsckmt, Atraid, Atrip, Atrn, Atrnl1, Atrx, Atxn1, Atxn10, Atxn1l, Atxn2, Atxn2l, Atxn3, Atxn7, Atxn7l1, Atxn7l2, Atxn7l3, Atxn7l3b, AU040320, AU041133,
Auh, Aunip, Aup1, Aurka, Aurkaip1, Aurkb, Auts2, Aven, Avl9, Avpi1, AW554918, Axdnd1, Axin1, Axl, AY074887, Azi2, Azin1, Azin2, B230217C12Rik, B230307C23Rik, B2m, B3galnt2, B3galt2, B3galt4, B3galt5,
B3galt6, B3gat2, B3gat3, B3glct, B3gnt2, B3gnt5, B3gnt7, B3gnt9, B4galnt1, B4galnt3, B4galt1, B4galt2, B4galt3, B4galt5, B4galt6, B4galt7, B4gat1, B930094E09Rik, B9d2, Baalc, Babam1, Babam2, Bacc1, Bace1, Bace2,
Bach1, Bach2, Bad, Bag1, Bag2, Bag3, Bag4, Bag5, Bag6, Bahcc1, Bahd1, Baiap2, Baiap2l1, Baiap2l2, Baiap3, Bak1, Bambi, Banf1, Banp, Bap1, Bard1, Barhl1, Barx2, Basp1, Batf,
Batf3, Bax, Baz1a, Baz1b, Baz2a, Baz2b, BB014433, Bbc3, Bbip1, Bbof1, Bbs1, Bbs10, Bbs12, Bbs4, Bbs5, Bbs7, Bbs9, Bbx, BC024139, BC024978, BC025920, BC030500, BC034090, BC035044, BC035947,
BC049762, BC051142, Bcam, Bcan, Bcap29, Bcap31, Bcar3, Bcas2, Bcas3, Bcat1, Bcat2, Bccip, Bcdin3d, Bckdha, Bckdhb, Bckdk, Bcl10, Bcl11a, Bcl11b, Bcl2, Bcl2a1d, Bcl2l1, Bcl2l11, Bcl2l12, Bcl2l13,
Bcl2l2, Bcl3, Bcl6, Bcl6b, Bcl7a, Bcl7b, Bcl7c, Bcl9, Bclaf1, Bclaf3, Bcor, Bcorl1, Bcr, Bcs1l, Bdh1, Bdp1, Becn1, Begain, Bend3, Bend4, Bend5, Bend6, Best1, Bet1, Bet1l,
Bfar, Bfsp2, Bglap3, Bhlha15, Bhlhb9, Bhlhe40, Bhlhe41, Bicc1, Bicd1, Bicd2, Bicdl1, Bid, Bin1, Bin2, Bin3, Birc2, Birc3, Birc5, Birc6, Bivm, Blcap, Blm, Blmh, Bloc1s1, Bloc1s2,
Bloc1s3, Bloc1s4, Bloc1s5, Bloc1s6, Bltp1, Bltp3a, Bltp3b, Blvra, Blvrb, Blzf1, Bmal1, Bmal2, Bmf, Bmi1, Bmp2k, Bmp7, Bmp8b, Bmper, Bmpr1a, Bmpr2, Bms1, Bnc2, Bnip1, Bnip2, Bnip3,
Bnip3l, Bod1, Bod1l, Bok, Bola1, Bola2, Bola3, Boll, Bop1, Bora, Borcs6, Borcs8, Bpgm, Bphl, Bpifa1, Bpnt1, Bpnt2, Bptf, Braf, Brap, Brat1, Brca1, Brca2, Brcc3, Brd1,
Brd10, Brd2, Brd3, Brd4, Brd7, Brd8, Brd9, Brdt, Brf2, Bri3, Bri3bp, Brinp1, Brinp2, Brip1, Brix1, Brk1, Brme1, Brms1, Brms1l, Brox, Brpf1, Brpf3, Brsk2, Brwd1, Brwd3,
Bscl2, Bsdc1, Bsg, Bsn, Bsnd, Btaf1, Btbd1, Btbd10, Btbd18, Btbd19, Btbd2, Btbd6, Btbd7, Btbd8, Btbd9, Btc, Btd, Btf3, Btf3l4, Btg1, Btg2, Btg3, Btk, Bub1, Bub1b,
Bub3, Bud13, Bud23, Bud31, Bysl, Bzw1, Bzw2, C1d, C1galt1, C1galt1c1, C1qbp, C1ql1, C1ql2, C1ql4, C1qtnf2, C1qtnf4, C1rl, C2, C2cd2, C2cd2l, C2cd3, C2cd5, C3, C730034F03Rik, C8g,
Ca12, Ca14, Ca4, Ca7, Ca8, Caap1, Cab39, Cab39l, Cabin1, Cables1, Cables2, Cabp1, Cabp2, Cabp4, Cabyr, Cacfd1, Cacna1a, Cacna1b, Cacna1c, Cacna1d, Cacna1e, Cacna1g, Cacna1h, Cacna1i, Cacna1s,
Cacna2d2, Cacna2d3, Cacna2d4, Cacnb1, Cacnb2, Cacnb3, Cacnb4, Cacng2, Cacng4, Cactin, Cacul1, Cacybp, Cad, Cadm3, Cadm4, Cadps2, Cage1, Calcoco1, Calcr, Calcrl, Cald1, Calhm3, Calm1, Calm2, Calm3,
Calml4, Calr, Calr3, Calu, Caly, Camk1, Camk1d, Camk2b, Camk2d, Camk2g, Camk2n1, Camk2n2, Camkk1, Camkk2, Camkmt, Camkv, Caml, Camsap1, Camsap2, Camsap3, Camta1, Camta2, Cand1, Cand2, Cant1,
Canx, Cap1, Cap2, Capn1, Capn10, Capn12, Capn15, Capn2, Capn3, Capn5, Capn7, Capns1, Caprin1, Caprin2, Capstert, Capza1, Capza2, Capzb, Card11, Card9, Carf, Carhsp1, Carinh, Carm1, Carmil1,
Carmil3, Carnmt1, Carns1, Cars1, Cars2, Cartpt, Casc3, Casd1, Caskin2, Casp2, Casp3, Casp6, Casp7, Casp8ap2, Casp9, Casr, Cast, Castor1, Castor2, Casz1, Cat, Catsper2, Catsperd, Catspere2, Catsperz,
Cav1, Cav2, Cavin3, Cbarp, Cbfa2t2, Cbfa2t3, Cbfb, Cbl, Cblb, Cblc, Cbll1, Cbln3, Cbr3, Cbs, Cbx1, Cbx2, Cbx4, Cbx5, Cbx6, Cbx7, Cbx8, Cby1, Cc2d1a, Cc2d1b, Ccar1,
Ccar2, Ccbe1, Ccdc102a, Ccdc106, Ccdc107, Ccdc112, Ccdc116, Ccdc12, Ccdc122, Ccdc124, Ccdc126, Ccdc127, Ccdc134, Ccdc136, Ccdc137, Ccdc138, Ccdc14, Ccdc146, Ccdc149, Ccdc15, Ccdc150, Ccdc157, Ccdc158, Ccdc159, Ccdc162,
Ccdc163, Ccdc167, Ccdc169, Ccdc17, Ccdc171, Ccdc174, Ccdc18, Ccdc180, Ccdc181, Ccdc186, Ccdc191, Ccdc22, Ccdc25, Ccdc28a, Ccdc28b, Ccdc3, Ccdc30, Ccdc32, Ccdc34, Ccdc38, Ccdc39, Ccdc40, Ccdc43, Ccdc47, Ccdc50,
Ccdc51, Ccdc57, Ccdc59, Ccdc6, Ccdc61, Ccdc62, Ccdc63, Ccdc66, Ccdc69, Ccdc71, Ccdc73, Ccdc74a, Ccdc77, Ccdc82, Ccdc85a, Ccdc85b, Ccdc85c, Ccdc86, Ccdc87, Ccdc88a, Ccdc88b, Ccdc88c, Ccdc9, Ccdc91, Ccdc92,
Ccdc92b, Ccdc93, Ccdc97, Ccdc9b, Cchcr1, Ccin, Cck, Ccl11, Ccl2, Ccl25, Ccm2, Ccm2l, Ccn2, Ccn3, Ccn4, Ccna2, Ccnb1, Ccnb2, Ccnc, Ccnd1, Ccnd2, Ccnd3, Ccndbp1, Ccne1, Ccne2,
Ccnf, Ccng1, Ccng2, Ccnh, Ccni, Ccnj, Ccnjl, Ccnk, Ccnl1, Ccnl2, Ccno, Ccnq, Ccnt1, Ccnt2, Ccny, Ccnyl1, Ccp110, Ccpg1, Ccr1, Ccr10, Ccr4, Ccr7, Ccs, Ccsap, Ccser2,
Cct2, Cct3, Cct4, Cct5, Cct6b, Cct7, Cct8, Ccz1, Cd151, Cd164, Cd164l2, Cd180, Cd19, Cd1d1, Cd200, Cd200r1, Cd244a, Cd248, Cd24a, Cd27, Cd274, Cd276, Cd28, Cd2ap, Cd2bp2,
Cd300a, Cd300lb, Cd300lf, Cd320, Cd34, Cd37, Cd40lg, Cd44, Cd46, Cd47, Cd48, Cd52, Cd53, Cd55, Cd55b, Cd6, Cd63, Cd68, Cd69, Cd79b, Cd80, Cd81, Cd82, Cd83, Cd84,
Cd86, Cd8a, Cd9, Cd99l2, Cda, Cdadc1, Cdan1, Cdc123, Cdc14a, Cdc14b, Cdc16, Cdc20, Cdc23, Cdc25a, Cdc25b, Cdc26, Cdc27, Cdc34, Cdc37, Cdc37l1, Cdc40, Cdc42, Cdc42bpa, Cdc42bpb, Cdc42bpg,
Cdc42ep1, Cdc42ep3, Cdc42ep4, Cdc42se1, Cdc42se2, Cdc45, Cdc50a, Cdc6, Cdc7, Cdc73, Cdca2, Cdca3, Cdca4, Cdca5, Cdca7, Cdca7l, Cdca8, Cdcp1, Cdcp2, Cdh23, Cdh4, Cdhr1, Cdhr2, Cdhr5, Cdin1,
Cdip1, Cdipt, Cdiptos, Cdk1, Cdk10, Cdk11b, Cdk12, Cdk13, Cdk14, Cdk15, Cdk16, Cdk17, Cdk18, Cdk19, Cdk2, Cdk20, Cdk2ap1, Cdk2ap2, Cdk4, Cdk5, Cdk5r1, Cdk5rap1, Cdk5rap2, Cdk5rap3, Cdk6,
Cdk7, Cdk8, Cdk9, Cdkal1, Cdkl1, Cdkl2, Cdkl3, Cdkl4, Cdkn1a, Cdkn1b, Cdkn1c, Cdkn2a, Cdkn2aip, Cdkn2d, Cdkn3, Cdnf, Cdon, Cdpf1, Cdr2, Cds1, Cds2, Cdt1, Cdv3, Cdx1, Cdyl,
Cdyl2, Cebpa, Cebpb, Cebpd, Cebpg, Cebpz, Cebpzos, Cecr2, Cela1, Celf1, Celf2, Celf3, Celf5, Celf6, Celsr2, Celsr3, Cemip2, Cenatac, Cend1, Cenpa, Cenpb, Cenpc1, Cenpe, Cenpf, Cenph,
Cenpi, Cenpk, Cenpl, Cenpm, Cenpn, Cenpo, Cenpp, Cenpq, Cenps, Cenpt, Cenpu, Cenpv, Cenpw, Cenpx, Cep104, Cep120, Cep126, Cep128, Cep131, Cep135, Cep152, Cep162, Cep170, Cep170b, Cep19,
Cep192, Cep20, Cep250, Cep290, Cep295, Cep350, Cep41, Cep44, Cep55, Cep57, Cep57l1, Cep63, Cep68, Cep70, Cep72, Cep76, Cep78, Cep83, Cep85, Cep85l, Cep89, Cep95, Cep97, Cept1, Cercam,
Cerk, Cerkl, Cers2, Cers4, Cers5, Cers6, Cert1, Cetn2, Cetn3, Cetn4, Cfap119, Cfap126, Cfap184, Cfap20, Cfap206, Cfap210, Cfap251, Cfap263, Cfap298, Cfap36, Cfap410, Cfap45, Cfap52, Cfap53, Cfap54,
Cfap57, Cfap58, Cfap61, Cfap69, Cfap77, Cfap97, Cfap97d1, Cfdp1, Cfl1, Cfl2, Cflar, Cfp, Cggbp1, Cgn, Cgrrf1, Chac1, Chac2, Chad, Chadl, Chaf1a, Chaf1b, Champ1, Chchd1, Chchd2, Chchd2l2,
Chchd3, Chchd4, Chchd5, Chchd6, Chchd7, Chd1, Chd1l, Chd2, Chd3, Chd4, Chd5, Chd6, Chd7, Chd8, Chd9, Chdh, Chek1, Chek2, Cherp, Chfr, Chga, Chic2, Chid1, Chit1, Chka,
Chkb, Chm, Chmp1a, Chmp1b2, Chmp2b, Chmp3, Chmp4b, Chmp5, Chmp6, Chmp7, Chn1, Chn2, Chordc1, Chp1, Chp2, Chpf, Chpf2, Chpt1, Chrac1, Chrdl2, Chrm2, Chrna1, Chrna4, Chrna9, Chrne,
Chst10, Chst11, Chst12, Chst15, Chst3, Chst8, Chst9, Chsy1, Chsy3, Chtf18, Chtf8, Chtop, Chuk, Churc1, Ciao1, Ciao2b, Ciao3, Ciapin1, Ciart, Cib1, Cibar1, Cic, Cilk1, Cilp, Cimap1d,
Cimap2, Cimip2c, Cinp, Cip2a, Cipc, Cirbp, Cirsr, Cisd1, Cisd2, Cisd3, Cish, Cit, Cited1, Cited2, Ciz1, CK137956, Ckap2, Ckap2l, Ckap4, Ckap5, Cklf, Ckm, Cks1b, Cks2, Clasp1,
Clasrp, Clba1, Clcc1, Clcf1, Clcn1, Clcn2, Clcn3, Clcn4, Clcn5, Clcn6, Clcn7, Cldn1, Cldn10, Cldn12, Cldn5, Cldn7, Cldnd1, Clec11a, Clec16a, Clec2d, Clec3a, Clec4g, Clgn, Clhc1, Clic1,
Clic4, Clic5, Clint1, Clip1, Clip2, Clip4, Clk1, Clk2, Clk3, Clk4, Cln3, Cln5, Cln6, Cln8, Clns1a, Clp1, Clpb, Clpp, Clptm1, Clptm1l, Clpx, Clspn, Clstn1, Clta, Cltb,
Cltc, Clu, Cluh, Clvs2, Clybl, Cmas, Cmc1, Cmc2, Cmc4, Cmip, Cmklr1, Cmpk1, Cmpk2, Cmss1, Cmtm1, Cmtm4, Cmtm6, Cmtm8, Cmtr1, Cmtr2, Cnbd2, Cnbp, Cndp2, Cnep1r1, Cngb1,
Cnih1, Cnih2, Cnih3, Cnih4, Cnksr1, Cnksr3, Cnn2, Cnn3, Cnnm1, Cnnm3, Cnnm4, Cnot1, Cnot10, Cnot11, Cnot12, Cnot2, Cnot3, Cnot4, Cnot6, Cnot6l, Cnot7, Cnot8, Cnot9, Cnp, Cnppd1,
Cnpy3, Cnpy4, Cnr1, Cnrip1, Cnst, Cntd1, Cntln, Cntn2, Cntrl, Cntrob, Coa3, Coa4, Coa5, Coa6, Coa7, Coa8, Coasy, Cobll1, Cog1, Cog2, Cog3, Cog4, Cog5, Cog6, Cog7,
Cog8, Col11a2, Col12a1, Col14a1, Col15a1, Col16a1, Col17a1, Col19a1, Col1a1, Col20a1, Col23a1, Col24a1, Col27a1, Col2a1, Col4a1, Col4a2, Col4a3, Col4a4, Col5a1, Col7a1, Col8a1, Col9a2, Colec12, Commd1, Commd10,
Commd1b, Commd2, Commd3, Commd4, Commd5, Commd6, Commd7, Commd8, Commd9, Comt, Comtd1, Cop1, Copa, Copb1, Copb2, Cope, Copg1, Copg2, Coprs, Cops2, Cops3, Cops4, Cops5, Cops6, Cops7a,
Cops7b, Cops8, Cops9, Copz1, Copz2, Coq10b, Coq2, Coq3, Coq4, Coq5, Coq6, Coq7, Coq8a, Coq8b, Coq9, Corin, Coro1a, Coro1b, Coro1c, Coro2a, Coro2b, Coro6, Coro7, Cotl1, Cox10,
Cox11, Cox15, Cox16, Cox17, Cox18, Cox19, Cox20, Cox4i1, Cox5a, Cox5b, Cox5b-ps, Cox6a1, Cox6b1, Cox6c, Cox7a1, Cox7a2, Cox7a2l, Cox7b, Cox7c, Cox8a, Cox8c, Coxfa4, Coxfa4l3, Cp, Cpa1,
Cpap, Cpd, Cpeb2, Cpeb3, Cped1, Cplane1, Cplane2, Cplx3, Cpm, Cpne1, Cpne2, Cpne3, Cpne4, Cpne5, Cpne6, Cpne7, Cpne9, Cpox, Cpsf1, Cpsf2, Cpsf3, Cpsf4, Cpsf6, Cpsf7, Cpt1a,
Cpt2, Cptp, Cpxm1, Cpxm2, Cpz, Cr2, Crabp2, Cracd, Cracr2a, Cracr2b, Cramp1, Crat, Crb2, Crbn, Crcp, Creb1, Creb3, Creb5, Crebl2, Crebrf, Crebzf, Creg1, Creld1, Creld2, Crem,
Crim1, Crip1, Crip2, Cript, Cripto, Crispld2, Crk, Crkl, Crlf2, Crlf3, Crls1, Crmp1, Crnkl1, Crocc, Crot, Crtac1, Crtap, Crtc1, Crtc2, Crtc3, Cry1, Cry2, Cryab, Cryba2, Cryba4,
Crybb2, Crybb3, Crybg2, Cryga, Crygn, Cryl1, Cryz, Cryzl1, Cs, Csdc2, Csde1, Cse1l, Csf1, Csf2, Csf2rb, Csf2rb2, Csf3r, Csgalnact1, Csgalnact2, Csk, Csnk1a1, Csnk1d, Csnk1e, Csnk1g1, Csnk1g2,
Csnk1g3, Csnk2a1, Csnk2a2, Csnk2b, Cspg4, Cspg5, Cspp1, Csrnp2, Csrp1, Csrp2, Cst3, Cst7, Cstad, Cstb, Cstf1, Cstf2, Cstf2t, Cstf3, Ctbp1, Ctbp2, Ctbs, Ctc1, Ctcf, Ctdnep1, Ctdp1,
Ctdsp1, Ctdsp2, Ctdspl, Ctdspl2, Cth, Ctif, Ctla2a, Ctla2b, Ctla4, Ctnna1, Ctnna2, Ctnna3, Ctnnal1, Ctnnb1, Ctnnbip1, Ctnnbl1, Ctnnd1, Ctns, Ctps1, Ctps2, Ctr9, Ctsa, Ctsb, Ctsc, Ctsd,
Ctsh, Ctsl, Ctso, Cttn, Cttnbp2, Cttnbp2nl, Ctu1, Ctu2, Cuedc1, Cuedc2, Cul1, Cul2, Cul3, Cul4a, Cul4b, Cul5, Cul7, Cul9, Cuta, Cutc, Cux1, Cux2, Cwc15, Cwc22, Cwc25,
Cwc27, Cwf19l2, Cwh43, Cx3cl1, Cxcl14, Cxcl16, Cxcr4, Cxxc1, Cxxc4, Cxxc5, Cyb561, Cyb561a3, Cyb561d1, Cyb561d2, Cyb5a, Cyb5b, Cyb5d1, Cyb5d2, Cyb5r1, Cyb5r4, Cyb5rl, Cyba, Cybc1, Cyc1, Cycs,
Cyfip1, Cyfip2, Cygb, Cyhr1, Cyld, Cym, Cyp11a1, Cyp1a1, Cyp1b1, Cyp20a1, Cyp24a1, Cyp26b1, Cyp27a1, Cyp2ab1, Cyp2r1, Cyp2s1, Cyp2u1, Cyp2w1, Cyp39a1, Cyp46a1, Cyp4f13, Cyp4f16, Cyp4v3, Cyp51, Cyp8b1,
Cyren, Cyria, Cyrib, Cystm1, Cyth1, Cyth2, Cyth3, Cyth4, Cytip, Cyyr1, Czib, D030025P21Rik, D130043K22Rik, D16Ertd472e, D17H6S53E, D2hgdh, D330020A13Rik, D3Ertd751e, D430041D05Rik, D5Ertd579e, D630044L22Rik, D8Ertd738e, D930020B18Rik, D930048N14Rik, Daam1,
Dab2, Dab2ip, Dach2, Dact2, Dact3, Dad1, Dag1, Dagla, Daglb, Dalrd3, Dao, Dap, Dap3, Dapk1, Dapk2, Dapk3, Dapp1, Dars2, Daxx, Dazap1, Dazap2, Dazl, Dbf4, Dbi, Dbil5,
Dbn1, Dbndd1, Dbndd2, Dbnl, Dbp, Dbr1, Dbt, Dcaf1, Dcaf10, Dcaf11, Dcaf12, Dcaf13, Dcaf15, Dcaf17, Dcaf4, Dcaf5, Dcaf6, Dcaf7, Dcaf8, Dcakd, Dcbld2, Dcdc2a, Dcdc2c, Dclk1, Dclk2,
Dclre1a, Dclre1b, Dclre1c, Dcp1a, Dcp1b, Dcp2, Dcph1, Dcps, Dcst1, Dctd, Dctn1, Dctn2, Dctn3, Dctn4, Dctn5, Dctn6, Dctpp1, Dcun1d1, Dcun1d3, Dcun1d4, Dcun1d5, Dda1, Ddah2, Ddb1, Ddb2,
Ddc, Ddhd1, Ddhd2, Ddi2, Ddias, Ddit3, Ddit4, Ddost, Ddr1, Ddrgk1, Ddt, Ddx1, Ddx10, Ddx11, Ddx17, Ddx18, Ddx19a, Ddx19b, Ddx20, Ddx21, Ddx23, Ddx24, Ddx25, Ddx27, Ddx31,
Ddx39a, Ddx39b, Ddx3x, Ddx3y, Ddx42, Ddx43, Ddx46, Ddx47, Ddx49, Ddx50, Ddx51, Ddx52, Ddx54, Ddx55, Ddx56, Ddx59, Ddx6, Deaf1, Decr1, Decr2, Dedd, Dedd2, Def6, Def8, Degs1,
Dek, Dele1, Dennd10, Dennd11, Dennd1a, Dennd1b, Dennd1c, Dennd2a, Dennd2c, Dennd2d, Dennd3, Dennd4a, Dennd4b, Dennd5a, Dennd5b, Dennd6a, Denr, Depdc1a, Depdc1b, Depdc5, Depp1, Deptor, Dera, Derl1, Derl2,
Derpc, Des, Desi1, Desi2, Det1, Deup1, Dexi, Dffa, Dffb, Dgat1, Dgat2, Dgcr2, Dgcr6, Dgcr8, Dgka, Dgkb, Dgkd, Dgke, Dgkg, Dgkh, Dgki, Dgkq, Dgkz, Dglucy, Dguok,
Dhcr24, Dhcr7, Dhdds, Dhdh, Dhfr, Dhodh, Dhps, Dhrs1, Dhrs11, Dhrs13, Dhrs3, Dhrs7, Dhrs7b, Dhrs9, Dhx15, Dhx16, Dhx29, Dhx30, Dhx32, Dhx33, Dhx34, Dhx35, Dhx36, Dhx37, Dhx38,
Dhx40, Dhx58, Dhx8, Dhx9, Diablo, Diaph1, Diaph2, Diaph3, Dicer1, Dido1, Dimt1, Dip2a, Dip2b, Dipk1a, Dipk1b, Dipk2a, Dis3, Dis3l, Dis3l2, Disc1, Disp1, Disp2, Dixdc1, Dkc1, Dkk3,
Dkkl1, Dlat, Dlc1, Dld, Dlec1, Dleu7, Dlg1, Dlg3, Dlg4, Dlgap1, Dlgap2, Dlgap4, Dlgap5, Dlk1, Dll1, Dll3, Dlst, Dlx1, Dlx2, Dlx4, Dlx6, Dmac1, Dmac2, Dmac2l, Dmap1,
Dmbx1, Dmpk, Dmrt2, Dmrta2, Dmrtb1, Dmtf1, Dmwd, Dmxl1, Dmxl2, Dna2, Dnaaf1, Dnaaf10, Dnaaf19, Dnaaf4, Dnaaf5, Dnaaf6, Dnah1, Dnah10, Dnah17, Dnah2, Dnah7c, Dnai1, Dnai2, Dnai4, Dnai7,
Dnaja1, Dnaja2, Dnaja3, Dnaja4, Dnajb1, Dnajb11, Dnajb12, Dnajb14, Dnajb2, Dnajb3, Dnajb4, Dnajb5, Dnajb6, Dnajb8, Dnajb9, Dnajc1, Dnajc10, Dnajc11, Dnajc12, Dnajc13, Dnajc14, Dnajc15, Dnajc16, Dnajc17, Dnajc18,
Dnajc19, Dnajc2, Dnajc21, Dnajc24, Dnajc25, Dnajc27, Dnajc28, Dnajc3, Dnajc30, Dnajc5, Dnajc6, Dnajc7, Dnajc8, Dnajc9, Dnal1, Dnal4, Dnali1, Dnase1l1, Dnase1l2, Dnase1l3, Dnase2a, Dnd1, Dnhd1, Dnlz, Dnm1,
Dnm1l, Dnm2, Dnmt1, Dnmt3a, Dnmt3b, Dnpep, Dnph1, Dnttip1, Dnttip2, Doc2a, Doc2b, Dock1, Dock10, Dock11, Dock2, Dock3, Dock4, Dock5, Dock7, Dock8, Dock9, Dohh, Dok1, Dok2, Dok4,
Dok6, Dok7, Dolk, Donson, Dop1a, Dop1b, Dot1l, Dpagt1, Dpcd, Dpep3, Dpf1, Dpf2, Dpf3, Dph1, Dph2, Dph3, Dph5, Dph6, Dph7, Dpm1, Dpm2, Dpm3, Dpp10, Dpp3, Dpp6,
Dpp8, Dpp9, Dpy19l1, Dpy19l3, Dpy19l4, Dpy30, Dpys, Dpysl2, Dpysl3, Dpysl4, Dr1, Dram1, Dram2, Drap1, Draxin, Drc10, Drc3, Drc8, Drd1, Drd4, Drd5, Drg1, Drg2, Drgx, Drosha,
Dsc2, Dscam, Dscc1, Dsel, Dsg2, Dsn1, Dsp, Dst, Dstyk, Dtd1, Dtd2, Dtl, Dtnb, Dtnbp1, Dtwd1, Dtwd2, Dtx1, Dtx2, Dtymk, Duox2, Duoxa2, Dus1l, Dus2, Dus3l, Dus4l,
Dusp1, Dusp10, Dusp11, Dusp12, Dusp14, Dusp15, Dusp16, Dusp18, Dusp19, Dusp2, Dusp22, Dusp23, Dusp26, Dusp3, Dusp4, Dusp5, Dusp6, Dusp7, Dut, Dux, Duxf4, Dvl1, Dvl2, Dvl3, Dxo,
Dydc1, Dym, Dync1h1, Dync1i1, Dync1i2, Dync1li1, Dync1li2, Dync2h1, Dync2i1, Dynll1, Dynll2, Dynlrb1, Dynlt1, Dynlt2b, Dynlt3, Dynlt4, Dyrk1a, Dyrk1b, Dyrk2, Dyrk3, Dysf, Dzank1, Dzip1, Dzip3, E030030I06Rik,
E130114P18Rik, E130116L18Rik, E2f1, E2f2, E2f3, E2f4, E2f5, E2f6, E2f7, E2f8, E4f1, Eaf1, Eaf2, Eapp, Ears2, Ebag9, Ebf4, Ebi3, Ebna1bp2, Ebp, Ebpl, Ecd, Ece1, Ece2, Ech1,
Echdc1, Echdc2, Echdc3, Echs1, Eci1, Ecm1, Ecpas, Ecrg4, Ecsit, Ect2, Edar, Edaradd, Edc3, Edc4, Edem1, Edem2, Edem3, Edf1, Edil3, Edrf1, Eea1, Eed, Eef1a1, Eef1a2, Eef1akmt1,
Eef1akmt2, Eef1akmt3, Eef1akmt4, Eef1b2, Eef1d, Eef1e1, Eef1g, Eef2, Eef2k, Eef2kmt, Eefsec, Eeig1, Eeig2, Eepd1, Efcab11, Efcab14, Efcab3, Efcab7, Efcab9, Efcc1, Efemp1, Efemp2, Efhc1, Efhd2, Efl1
